# glomerulonephritis

Organism: Xenopus tropicalis
Source: Alliance of Genome Resources disease annotations
Evidence codes: IEA electronic annotation

A nephritis that causes inflammation of the glomeruli located in kidney.

Associated genes (75):
- cndp1 (carnosine dipeptidase 1 (metallopeptidase M20 family)): implicated via orthology, IEA based on CNDP1 (Hsa)
- fn1 (fibronectin 1): marker via orthology, IEA based on FN1 (Hsa)
- LOC100497762 (complement C3): implicated via orthology, IEA based on C3 (Rno)
- LOC100492966 (A.superbus venom factor 1): implicated via orthology, IEA based on C3 (Rno)
- tf (transferrin): marker via orthology, IEA based on TF (Hsa)
- fos (FBJ murine osteosarcoma viral oncogene homolog): marker via orthology, IEA based on Fos (Rno)
- vcam1 (vascular cell adhesion molecule 1): marker via orthology, IEA based on VCAM1 (Hsa)
- LOC116406860 (Fc receptor-like protein 3): implicated via orthology, IEA based on FCGR2B (Hsa)
- cd59 (CD59 molecule (CD59 blood group)): implicated via orthology, IEA based on Cd59b (Rno)
- axl (AXL receptor tyrosine kinase): implicated via orthology, IEA based on Axl (Rno)
- ptk2b (protein tyrosine kinase 2 beta): marker via orthology, IEA based on PTK2B (Hsa)
- gas6 (growth arrest specific 6): implicated via orthology, IEA based on Gas6 (Rno)
- LOC108646250 (complement C3): implicated via orthology, IEA based on C3 (Rno)
- c6.2 (complement C6, gene 2): implicated via orthology, IEA based on C6 (Rno)
- LOC100489487 (perforin-1): implicated via orthology, IEA based on Prf1 (Rno)
- XB5960289 (provisional ortholog of Fc receptor like 4): implicated via orthology, IEA based on FCGR2B (Hsa)
- gdnf (glial cell derived neurotrophic factor): implicated via orthology, IEA based on GDNF (Hsa)
- LOC100497914 (complement C3): implicated via orthology, IEA based on C3 (Rno)
- itgb3 (integrin subunit beta 3): marker via orthology, IEA based on ITGB3 (Hsa), Itgb3 (Rno)
- alox5ap (arachidonate 5-lipoxygenase activating protein): marker via orthology, IEA based on Alox5ap (Rno)
- cfi (complement factor I): implicated via orthology, IEA based on Cfi (Mmu)
- mthfr (methylenetetrahydrofolate reductase (NAD(P)H)): implicated via orthology, IEA based on MTHFR (Hsa)
- smad1 (SMAD family member 1): marker via orthology, IEA based on Smad1 (Rno)
- fcrla (high affinity immunoglobulin gamma Fc receptor I): implicated via orthology, IEA based on FCGR2B (Hsa)
- vegfb (vascular endothelial growth factor B): implicated via orthology, IEA based on VEGFA (Hsa)
- LOC116406858 (high affinity immunoglobulin gamma Fc receptor I-like): implicated via orthology, IEA based on FCGR2B (Hsa)
- ltc4s.2 (leukotriene C4 synthase, gene 2): marker via orthology, IEA based on Ltc4s (Rno)
- prf1.2 (perforin 1 gene 2): implicated via orthology, IEA based on Prf1 (Rno)
- dmbt1l (deleted in malignant brain tumors 1 protein like): marker via orthology, IEA based on CD163 (Hsa)
- c6 (complement C6, gene 1): implicated via orthology, IEA based on C6 (Rno)
- klkb1 (kallikrein B1): marker via orthology, IEA based on KLKB1 (Hsa)
- pdgfd (platelet derived growth factor D): implicated via orthology, IEA based on Pdgfd (Rno)
- tnfrsf1a (TNF receptor superfamily member 1A): marker via orthology, IEA based on TNFRSF1A (Hsa)
- c1qa (complement C1q A chain): implicated via orthology, IEA based on C1QA (Hsa)
- LOC100491547 (matrix metalloproteinase-18): marker via orthology, IEA based on Mmp3 (Rno)
- gja5 (gap junction protein alpha 5): marker via orthology, IEA based on Gja5 (Rno)
- pla2g7 (phospholipase A2 group VII): marker via orthology, IEA based on PLA2G7 (Hsa)
- tbxas1 (thromboxane A synthase 1): implicated via orthology, IEA based on Tbxas1 (Rno)
- ep300 (E1A binding protein p300): marker via orthology, IEA based on EP300 (Hsa)
- agtr2 (angiotensin II receptor type 2): implicated via orthology, IEA based on Agtr2 (Rno)
- agt (angiotensinogen): marker via orthology, IEA based on Agt (Rno)
- ace (angiotensin I converting enzyme): implicated via orthology, IEA based on Ace (Rno)
- LOC101732506 (perforin-1): implicated via orthology, IEA based on Prf1 (Rno)
- anxa5 (annexin A5): marker via orthology, IEA based on Anxa5 (Rno)
- serpine1 (serpin peptidase inhibitor, clade E (nexin, plasminogen activator inhibitor type 1), member 1): implicated via orthology, IEA based on SERPINE1 (Hsa)
- LOC100494460 (Fc receptor-like protein 2): implicated via orthology, IEA based on FCGR2B (Hsa)
- fcgr1 (Fc receptor, IgG, high affinity I): implicated via orthology, IEA based on FCGR2B (Hsa)
- ngf (nerve growth factor): marker via orthology, IEA based on NGF (Hsa)
- LOC100493300 (perforin-1): implicated via orthology, IEA based on Prf1 (Rno)
- LOC100491968 (complement C3): implicated via orthology, IEA based on C3 (Rno)
- mpo (myeloperoxidase): marker via orthology, IEA based on MPO (Hsa)
- prf1 (perforin 1): implicated via orthology, IEA based on Prf1 (Rno)
- tpo (thyroid peroxidase): implicated via orthology, IEA based on TPO (Hsa)
- vegfa (vascular endothelial growth factor A): implicated via orthology, IEA based on VEGFA (Hsa)
- adm (adrenomedullin): marker via orthology, IEA based on Adm (Rno)
- ifng (interferon gamma): marker via orthology, IEA based on IFNG (Hsa)
- itgb1 (integrin subunit beta 1): marker via orthology, IEA based on Itgb1 (Rno)
- LOC100494132 (Fc receptor-like protein 6): implicated via orthology, IEA based on FCGR2B (Hsa)
- aif1l (allograft inflammatory factor 1-like): marker via orthology, IEA based on Aif1 (Rno)
- pdgfb (platelet derived growth factor subunit B): implicated via orthology, IEA based on Pdgfb (Rno)
- epx (eosinophil peroxidase): marker via orthology, IEA based on MPO (Hsa)
- LOC100491214 (matrix metalloproteinase-18): marker via orthology, IEA based on MMP3 (Hsa), Mmp3 (Rno)
- f2 (coagulation factor II, thrombin): implicated via orthology, IEA based on F2 (Hsa)
- nppa (natriuretic peptide A): marker via orthology, IEA based on NPPA (Hsa)
- c3 (complement C3): implicated via orthology, IEA based on C3 (Rno)
- ptafr (platelet activating factor receptor): implicated via orthology, IEA based on Ptafr (Rno)
- fcrlb (Fc receptor like B): implicated via orthology, IEA based on FCGR2B (Hsa)
- ltc4s (leukotriene C4 synthase, gene 1): marker via orthology, IEA based on Ltc4s (Rno)
- LOC100489735 (matrix metalloproteinase-18): marker via orthology, IEA based on MMP3 (Hsa), Mmp3 (Rno)
- fbn1 (fibrillin 1): marker via orthology, IEA based on Fbn1 (Rno)
- itga3 (integrin subunit alpha 3): marker via orthology, IEA based on Itga3 (Rno)
- ltbp1 (latent transforming growth factor beta binding protein 1): marker via orthology, IEA based on Ltbp1 (Rno)
- LOC100492134 (complement C3): implicated via orthology, IEA based on C3 (Rno)
- LOC100493140 (perforin-1): implicated via orthology, IEA based on Prf1 (Rno)
- LOC101734099 (complement C3): implicated via orthology, IEA based on C3 (Rno)

Further genes annotated to more specific terms (169):
a2mb, abca1, acsm3, actn1, actn2, actn3, actn4, actr3, add1, add2, agtr1, anln, apcs.2, apcs.3, apoe, apol3, b4galt1, b4galt1.2, bax, bcl2, casp9, ccl14, ccl20, ccl20.2, ccl20a,
ccl4, ccl5, ccn2, ccr2, ccr6, cd14, cd2ap, cd40, cd40lg, cd80, cdk2, cdkn1a, cdkn1b, cfb, cfh, cfhr4, cfhr5, chga, clu, cmas, col1a1, crb2, crp.1, crp.2, csf1r,
ctla4, cxcl12, cxcr2, dgke, dusp1, edn1, egf, f5, fabp1, fas, fgfr1, gadd45g, hbegf, hspb1, igf1r, il10, il18, il1b, inf2, itga4, itga8, itgad, jund, lgals1, lgals1.2,
lgals1.3, lgals1.4, lipc, LOC100488536, LOC100496716, LOC100497496, LOC100497957, LOC101731336, LOC101731406, LOC101732468, LOC101735096, LOC105946710, LOC105946938, LOC116407803, LOC116412125, lpl, lrp2, lrpap1, magi2, mapk14, mapk8, mbl2, mhc2-daa, mhc2-dab, mif,
mme, mmp1, mmp14, mmp2, mmp9.2, mtor, mtr, myo1e, myo9a, myoc, nos2, nphs1, nphs2, npnt, nqo1, nr3c1, nr4a1, otub1, pax2, pdcd1, pde5a, pfn1, pias1, plce1, plekha7,
pparg, ppp3ca, ppp3cb, ptgds, ptger2, ptger3, ptgs1, ptpru, rap1gap, rapgef1, rgs2, rhoa.2, rhoc, rnls, selp, serpinb4, shh, slit2, snrpe, sox18, sparc, spry2, srgap1, stat4, stat6,
svep1l, syk, tgfbr2, timd4, tlr6, tlr9, tmem63c, tnf, tnfaip2, tnfrsf11b, tnfsf13b, tnfsf14, trim8, trpc6, vldlr, vwf, was, XB5889249, xcl1

Identifier: DOID:2921
Synonyms: Bright disease
Parent terms: is a nephritis; is a Glomerular Diseases
Child terms with annotated genes: glomerulosclerosis (56); lupus nephritis (47); lipoid nephrosis (7); membranous glomerulonephritis (34); acute proliferative glomerulonephritis (21); IgA glomerulonephritis (59); rapidly progressive glomerulonephritis (21); anti-basement membrane glomerulonephritis (37); mesangial proliferative glomerulonephritis (48)
